tRNA pseudouridine(38-40) synthase activity
Macaca mulatta, Gene Ontology annotations

Catalysis of the reaction: uridine(38/39/40) in tRNA = pseudouridine(38/39/40) in tRNA. Modifies uridine(38), uridine(39) and/or uridine(40) in tRNA.

Identifier: GO:0160147
Synonyms: PSUI activity; tRNA pseudouridylate synthase
Parent terms: is a tRNA pseudouridine synthase activity
Aspect: molecular function
Evidence codes: IEA electronic annotation

Genes annotated directly (2):
- PUS1 (pseudouridine synthase 1): enables, IEA
- PUSL1 (pseudouridine synthase like 1): enables, IEA
